Organism: Homo sapiens
Source: Enrichr library Enrichr Users Contributed Lists 2020
Set type: gene lists contributed by users
Resource: https://maayanlab.cloud/Enrichr

Genes (24):
FAP, ITGBL1, NNMT, CHRDL1, HTR2B, VCAN, GRK5, F2RL1, GRP, PTGFR, SRPX2, BGN, EDNRB, AGTR1, CDH11, SRPX, EMP1, FN1, SPP1, POSTN, MATN3, EFEMP1, PENK, GOLM1

Gene set: prostate1, dataset: 84cd051f053f056871742f55ae20cbc5
